CEBPA (CCAAT enhancer binding protein alpha)
Homo sapiens, ChEA3 tissue library, adipose

Content: genes co-expressed with the factor in samples of this tissue

Co-expressed genes (300):
BOK, G0S2, DGAT1, AGPAT2, RILP, ZBTB7B, SLC25A10, ECHS1, EFNB1, SCRN2, CIDEC, BTBD6, MMP15, AVPI1, TYSND1, PHLDA3, AIFM2, EGLN2, RDH5, MARCHF2, ARHGEF40, SYNGR2, SLC2A4RG, POLR2E, SLC29A4,
ECHDC3, PPP1R1B, MESP1, LIPE, INPP5K, TLE1, CDKN2C, LRP3, C14orf180, MOB2, COQ8A, PALM, NDN, GPT, NXNL1, ACADS, PLAAT3, VEGFB, ACBD4, H2AJ, RBP4, CHADL, CALB2, NPR1, RARRES2,
GPX4, FAH, THEM6, LDHD, ATP6V0E2, ACOT2, BLCAP, REPIN1, TSPAN15, ASPNAT, PNMA8B, PPP1R1A, PRDX2, HINT2, AKT2, AVPR2, PLEKHG6, TMEM120A, SNX21, PPP2R5A, GPER1, SHMT1, FAM89A, PIM3, GRAMD4,
GET4, RXRA, DECR2, ACOT4, DDAH2, PC, CYSTM1, LFNG, ADIRF, GPX1, USF2, KANK3, PEBP1, NATD1, MMP28, RHOXF1, TMCO4, CITED4, MAF1, ITPK1, CLDN5, TRARG1, PECR, GIMAP1-GIMAP5, PNPLA2,
MGLL, MGMT, UBAC1, TP53I13, TMEM143, NFU1, CPNE2, ACAT1, RNPEPL1, EXOC3L1, UNC119, PWWP2B, SIRT2, MRPL41, MGST3, EVPLL, NAPA, SLC2A8, IDH3B, QDPR, AVP, GLI4, SUCLG1, LAMB3, CFD,
NDUFB7, SLC29A1, ARL8A, TLE5, SCCPDH, CES2, GPD1, TJP2, RPS19BP1, RETSAT, CLEC14A, ATPAF1, CHCHD10, NHERF2, CAMK1, ADRA2A, ADORA1, SGK2, PDXK, NMB, ICAM2, HDHD3, PEX10, GSTK1, GATA3,
ABHD14B, ZNF358, TRAPPC6A, DUS1L, MCCC1, SNN, ZNF541, TLE2, NUDT14, SSC4D, NDUFV1, AZGP1, ABHD15, PEMT, NLRX1, CDKN1C, STK40, COX7A1, ZNF385A, MRAP, YBX2, NIT1, BCAP31, TKT, DTX1,
TCF15, SERPINF1, RMDN3, CCDC106, PRR5, IRX6, C2CD4C, COX4I1, COX4I2, R3HCC1, KIF26A, DCXR, PSEN2, NDUFC2, IRX2-DT, ECH1, LAIR1, ACO1, MRPS26, C16orf86, FLAD1, DHRS3, NAPRT, MRPL38, COPRS,
WNT11, TMIE, NUDT8, SOD1, PLIN5, TMEM14B, DNAJB2, FCGRT, ZNF524, PLAC9, ZFTRAF1, ACAD9, MGAT3, SPSB3, MTARC1, SDHA, SH2D3C, FBXW5, KLF14, FBXW4, MECR, MCAM, GYPC, MMP24OS, TSKU,
MSRB2, PKDCC, AURKAIP1, COX6A1, RCC1L, PYROXD2, WFS1, ALDOC, CRELD1, STAT5A, ALDH9A1, PIN1, LYL1, HDDC3, PEPD, SOD3, MPST, DHRS7B, DOCK6, PCBD1, SDR39U1, ABCD1, VWA1, MYL5, DHRS11,
ARL2, TUSC2, AGPAT3, ACADVL, ORMDL3, AK2, STX11, KLB, GDPD5, MRPL54, RFTN1, CNPPD1, SYCE1L, TRIR, CLDND2, TMC6, COX5B, HSD17B10, GPR146, FPGS, BOLA1, TMBIM1, FADS3, TINAGL1, NMUR1,
NDUFB8, MAP1LC3A, PDHA1, SELENBP1, RASIP1, PSMA7, OCEL1, STBD1, P2RX6P, CCDC107, EPHX1, HOXA10, GJA4, HIGD2A, PGM1, REEP6, STUB1, B3GALT4, ACOT1, GNPTG, TMEM11, AKAP1, TUSC1, PARP3, HIBADH
